microRNA set: negative regulation of lamellipodium assembly (GO:0010593)
Species: Mus musculus
Database: miEAA, GO Annotations indirect mature

microRNAs (2):
mmu-miR-9-5p, mmu-miR-541-5p
